Organism: Homo sapiens
Source: TFLink, small- and large-scale evidence (part 4 of 5)

Targets, continued:
PHAX, PHB1, PHB2, PHC1, PHC2, PHC3, PHETA1, PHETA2, PHEX, PHF1, PHF10, PHF11, PHF12, PHF13, PHF14, PHF19, PHF2, PHF20, PHF20L1, PHF21A, PHF21B, PHF23, PHF24, PHF3, PHF5A,
PHF6, PHF7, PHF8, PHGDH, PHIP, PHKA1, PHKA2, PHKB, PHKG2, PHLDA1, PHLDA2, PHLDA3, PHLDB1, PHLDB2, PHLDB3, PHLPP1, PHLPP2, PHOSPHO1, PHOSPHO2, PHOX2A, PHPT1, PHRF1, PHTF1, PHTF2, PHYH,
PHYHD1, PHYHIP, PHYKPL, PI16, PI3, PI4K2A, PI4K2B, PI4KA, PI4KB, PIANP, PIAS1, PIAS2, PIAS3, PIAS4, PIBF1, PICALM, PICK1, PID1, PIDD1, PIERCE1, PIERCE2, PIEZO1, PIEZO2, PIF1, PIGA,
PIGB, PIGBOS1, PIGC, PIGF, PIGG, PIGH, PIGK, PIGL, PIGM, PIGN, PIGO, PIGP, PIGR, PIGS, PIGT, PIGU, PIGV, PIGW, PIGX, PIGY, PIGZ, PIH1D1, PIH1D2, PIK3AP1, PIK3C2A,
PIK3C2B, PIK3C3, PIK3CA, PIK3CB, PIK3CD, PIK3CG, PIK3IP1, PIK3R1, PIK3R2, PIK3R3, PIK3R4, PIK3R5, PIK3R6, PIKFYVE, PILRA, PILRB, PIM1, PIM2, PIM3, PIMREG, PIN1, PIN4, PINK1, PINLYP, PINX1,
PIP4K2A, PIP4K2B, PIP4K2C, PIP4P1, PIP4P2, PIP5K1A, PIP5K1B, PIP5K1C, PIP5KL1, PIPOX, PIR, PISD, PITHD1, PITPNA, PITPNB, PITPNC1, PITPNM1, PITPNM2, PITPNM3, PITRM1, PITX1, PITX2, PITX3, PIWIL1, PIWIL2,
PIWIL3, PIWIL4, PJA1, PJA2, PJVK, PKD1, PKD1L1, PKD1L2, PKD2, PKHD1L1, PKIA, PKIB, PKIG, PKM, PKMYT1, PKN1, PKN2, PKN3, PKNOX1, PKP1, PKP2, PKP3, PKP4, PLA1A, PLA2G12A,
PLA2G12B, PLA2G15, PLA2G2D, PLA2G2E, PLA2G3, PLA2G4A, PLA2G4B, PLA2G4C, PLA2G4D, PLA2G4E, PLA2G4F, PLA2G6, PLA2R1, PLAA, PLAAT2, PLAAT3, PLAAT4, PLAC1, PLAC8, PLAC9, PLAG1, PLAGL2, PLAT, PLAU, PLAUR,
PLB1, PLBD2, PLCB1, PLCB3, PLCB4, PLCD1, PLCD3, PLCD4, PLCE1, PLCG1, PLCG2, PLCL1, PLCL2, PLCXD1, PLCXD2, PLCXD3, PLCZ1, PLD1, PLD2, PLD3, PLD6, PLEC, PLEK, PLEK2, PLEKHA1,
PLEKHA2, PLEKHA3, PLEKHA4, PLEKHA5, PLEKHA6, PLEKHA7, PLEKHA8, PLEKHB1, PLEKHB2, PLEKHF1, PLEKHF2, PLEKHG1, PLEKHG2, PLEKHG3, PLEKHG4, PLEKHG4B, PLEKHG5, PLEKHG6, PLEKHG7, PLEKHH1, PLEKHH2, PLEKHH3, PLEKHJ1, PLEKHM1, PLEKHM3,
PLEKHN1, PLEKHO1, PLEKHO2, PLEKHS1, PLET1, PLG, PLGLB1, PLGRKT, PLIN1, PLIN2, PLIN3, PLIN5, PLK1, PLK2, PLK3, PLK4, PLK5, PLLP, PLOD1, PLOD2, PLOD3, PLP1, PLP2, PLPBP, PLPP1,
PLPP3, PLPP4, PLPP5, PLPP6, PLPP7, PLPPR2, PLRG1, PLS1, PLS3, PLSCR1, PLSCR2, PLSCR3, PLSCR4, PLTP, PLVAP, PLXDC1, PLXNA1, PLXNA2, PLXNA3, PLXNA4, PLXNB1, PLXNB2, PLXNB3, PLXNC1, PLXND1,
PM20D1, PM20D2, PMAIP1, PMCH, PMEL, PMEPA1, PMF1, PMFBP1, PMIS2, PML, PMM1, PMM2, PMP2, PMP22, PMPCA, PMPCB, PMS1, PMS2, PMVK, PNCK, PNISR, PNKD, PNKP, PNLDC1, PNLIPRP1,
PNLIPRP3, PNMA1, PNMA5, PNMA8A, PNMA8C, PNMT, PNN, PNO1, PNOC, PNP, PNPLA1, PNPLA2, PNPLA3, PNPLA5, PNPLA6, PNPLA7, PNPLA8, PNPO, PNPT1, PNRC1, PNRC2, POC1A, POC1B, POC1B-GALNT4, POC5,
PODNL1, PODXL, PODXL2, POFUT1, POFUT2, POFUT3, POFUT4, POGK, POGLUT1, POGLUT2, POGLUT3, POGZ, POLA1, POLA2, POLD1, POLD2, POLD3, POLD4, POLDIP2, POLDIP3, POLE, POLE3, POLE4, POLG, POLG2,
POLH, POLI, POLK, POLL, POLM, POLN, POLQ, POLR1A, POLR1B, POLR1C, POLR1D, POLR1E, POLR1F, POLR1G, POLR1H, POLR2A, POLR2B, POLR2C, POLR2D, POLR2E, POLR2F, POLR2G, POLR2H, POLR2I, POLR2K,
POLR2L, POLR2M, POLR3A, POLR3B, POLR3D, POLR3E, POLR3F, POLR3G, POLR3GL, POLR3H, POLR3K, POLRMT, POM121, POM121C, POM121L2, POMGNT1, POMGNT2, POMK, POMP, POMT1, POMT2, PON1, PON2, POP1, POP4,
POP5, POP7, POPDC2, POPDC3, POR, PORCN, POSTN, POT1, POU2F1, POU2F2, POU2F3, POU3F1, POU3F2, POU5F1, POU5F1B, POU6F1, POU6F2, PP2D1, PPA1, PPA2, PPAN, PPARA, PPARD, PPARG, PPARGC1A,
PPARGC1B, PPAT, PPCDC, PPCS, PPDPF, PPEF1, PPEF2, PPFIA1, PPFIA2, PPFIA3, PPFIA4, PPFIBP1, PPFIBP2, PPHLN1, PPIA, PPIB, PPIC, PPID, PPIE, PPIF, PPIG, PPIH, PPIL1, PPIL2, PPIL3,
PPIL4, PPIL6, PPIP5K2, PPL, PPM1A, PPM1B, PPM1D, PPM1E, PPM1F, PPM1G, PPM1H, PPM1K, PPM1L, PPM1M, PPM1N, PPME1, PPOX, PPP1CB, PPP1CC, PPP1R10, PPP1R11, PPP1R12A, PPP1R12B, PPP1R12C, PPP1R13B,
PPP1R13L, PPP1R14A, PPP1R14B, PPP1R14C, PPP1R14D, PPP1R15A, PPP1R15B, PPP1R16A, PPP1R16B, PPP1R18, PPP1R1B, PPP1R1C, PPP1R2, PPP1R21, PPP1R26, PPP1R27, PPP1R35, PPP1R36, PPP1R37, PPP1R3A, PPP1R3B, PPP1R3C, PPP1R3D, PPP1R3E, PPP1R3F,
PPP1R3G, PPP1R42, PPP1R7, PPP1R8, PPP1R9B, PPP2CA, PPP2CB, PPP2R1A, PPP2R1B, PPP2R2A, PPP2R2C, PPP2R2D, PPP2R3A, PPP2R3B, PPP2R3C, PPP2R5A, PPP2R5B, PPP2R5C, PPP2R5D, PPP2R5E, PPP3CA, PPP3CB, PPP3CC, PPP3R1, PPP4C,
PPP4R1, PPP4R2, PPP4R3A, PPP4R3B, PPP4R4, PPP5C, PPP5D1P, PPP6C, PPP6R1, PPP6R3, PPRC1, PPT1, PPT2, PPTC7, PPWD1, PQBP1, PRADC1, PRAF2, PRAG1, PRAME, PRB2, PRC1, PRCC, PRCD, PRCP,
PRDM1, PRDM10, PRDM11, PRDM12, PRDM15, PRDM16, PRDM2, PRDM4, PRDM5, PRDM6, PRDM7, PRDM8, PRDX1, PRDX2, PRDX3, PRDX4, PRDX5, PRDX6, PREB, PRELID1, PRELID2, PRELID3A, PRELID3B, PREP, PREPL,
PREX1, PREX2, PRF1, PRG4, PRH1, PRICKLE1, PRICKLE2, PRICKLE4, PRIM1, PRIM2, PRIMA1, PRIMPOL, PRKAA1, PRKAB1, PRKAB2, PRKACA, PRKACB, PRKAG1, PRKAG2, PRKAG3, PRKAR1A, PRKAR1B, PRKAR2A, PRKAR2B, PRKCA,
PRKCB, PRKCE, PRKCH, PRKCI, PRKCSH, PRKCZ, PRKD1, PRKD2, PRKD3, PRKDC, PRKG1, PRKN, PRKRA, PRKRIP1, PRKX, PRL, PRLH, PRLHR, PRLR, PRM3, PRMT1, PRMT2IP, PRMT3, PRMT5, PRMT6,
PRMT7, PRMT9, PRND, PRNP, PROB1, PROC, PROCA1, PROCR, PRODH2, PROK2, PROKR1, PROM2, PROP1, PRORP, PROS1, PROSER1, PROSER2, PROSER3, PROX1, PROX2, PRP4K, PRPF18, PRPF19, PRPF3, PRPF31,
PRPF38A, PRPF38B, PRPF39, PRPF4, PRPF40A, PRPF40B, PRPF6, PRPF8, PRPH, PRPH2, PRPSAP1, PRPSAP2, PRR11, PRR12, PRR13, PRR14, PRR14L, PRR15, PRR16, PRR29, PRR3, PRR35, PRR36, PRR4, PRR5,
PRR5-ARHGAP8, PRR5L, PRR7, PRR9, PRRC1, PRRC2A, PRRC2B, PRRC2C, PRRG1, PRRG2, PRRG4, PRRT1, PRRT2, PRRT4, PRRX1, PRRX2, PRSS12, PRSS16, PRSS2, PRSS21, PRSS22, PRSS23, PRSS27, PRSS3, PRSS33,
PRSS36, PRSS38, PRSS42P, PRSS51, PRSS53, PRSS54, PRSS56, PRSS8, PRTFDC1, PRTG, PRTN3, PRUNE1, PRUNE2, PRX, PRXL2A, PRXL2B, PRXL2C, PSAP, PSAPL1, PSAT1, PSCA, PSD, PSD3, PSD4, PSEN1,
PSEN2, PSENEN, PSG2, PSIP1, PSKH1, PSKH2, PSMA1, PSMA2, PSMA3, PSMA4, PSMA5, PSMA6, PSMA7, PSMB1, PSMB10, PSMB11, PSMB2, PSMB3, PSMB4, PSMB5, PSMB6, PSMB7, PSMB8, PSMB9, PSMC1,
PSMC2, PSMC3, PSMC3IP, PSMC4, PSMC5, PSMC6, PSMD1, PSMD10, PSMD11, PSMD12, PSMD13, PSMD14, PSMD2, PSMD3, PSMD4, PSMD5, PSMD6, PSMD7, PSMD8, PSMD9, PSME1, PSME2, PSME3, PSME3IP1, PSME4,
PSMF1, PSMG1, PSMG2, PSMG3, PSMG4, PSORS1C1, PSPC1, PSPH, PSRC1, PSTK, PSTPIP1, PSTPIP2, PTAFR, PTAR1, PTBP1, PTBP2, PTBP3, PTCD1, PTCD2, PTCD3, PTCH1, PTCH2, PTDSS1, PTDSS2, PTEN,
PTER, PTGDR, PTGDR2, PTGDS, PTGER1, PTGER3, PTGER4, PTGES, PTGES2, PTGES3, PTGES3L, PTGFR, PTGFRN, PTGIR, PTGIS, PTGR1, PTGR2, PTGR3, PTGS1, PTGS2, PTH1R, PTH2R, PTHLH, PTK2, PTK2B,
PTK6, PTK7, PTMA, PTMS, PTOV1, PTP4A1, PTP4A2, PTP4A3, PTPA, PTPDC1, PTPMT1, PTPN1, PTPN11, PTPN12, PTPN13, PTPN14, PTPN18, PTPN2, PTPN21, PTPN22, PTPN23, PTPN3, PTPN4, PTPN6, PTPN7,
PTPN9, PTPRA, PTPRB, PTPRC, PTPRCAP, PTPRD, PTPRE, PTPRF, PTPRG, PTPRH, PTPRJ, PTPRK, PTPRM, PTPRN, PTPRN2, PTPRO, PTPRQ, PTPRR, PTPRS, PTPRU, PTPRZ1, PTRH1, PTRH2, PTRHD1, PTS,
PTTG1, PTTG1IP, PTX3, PTX4, PUF60, PUM1, PUM2, PUM3, PURA, PURB, PURG, PUS1, PUS10, PUS3, PUS7, PUS7L, PUSL1, PVALB, PVR, PVRIG, PWP1, PWWP2A, PWWP3A, PXDC1, PXDN,
PXDNL, PXK, PXMP2, PXMP4, PXN, PXT1, PXYLP1, PYCARD, PYCR1, PYCR2, PYCR3, PYDC1, PYDC2, PYGB, PYGL, PYGO2, PYHIN1, PYM1, PYROXD2, PYURF, PYY, QARS1, QDPR, QKI, QNG1,
QPCT, QPCTL, QRFP, QRICH1, QRICH2, QRSL1, QSOX1, QSOX2, QTGAL, QTMAN, QTRT1, QTRT2, R3HCC1, R3HCC1L, R3HDM1, R3HDM2, R3HDM4, R3HDML, RAB10, RAB11A, RAB11B, RAB11FIP1, RAB11FIP2, RAB11FIP3, RAB11FIP4,
RAB11FIP5, RAB12, RAB13, RAB14, RAB17, RAB18, RAB19, RAB1A, RAB1B, RAB20, RAB21, RAB22A, RAB23, RAB24, RAB25, RAB26, RAB27A, RAB27B, RAB28, RAB29, RAB2A, RAB2B, RAB30, RAB31, RAB32,
RAB33A, RAB33B, RAB34, RAB35, RAB37, RAB39A, RAB39B, RAB3A, RAB3B, RAB3C, RAB3D, RAB3GAP2, RAB3IL1, RAB3IP, RAB40A, RAB40B, RAB40C, RAB42, RAB4A, RAB4B, RAB5A, RAB5B, RAB5C, RAB5IF, RAB6A,
RAB6B, RAB6C, RAB7A, RAB7B, RAB8A, RAB8B, RAB9A, RABAC1, RABEP1, RABEP2, RABEPK, RABGAP1, RABGAP1L, RABGEF1, RABGGTA, RABGGTB, RABIF, RABL2A, RABL2B, RABL3, RAC1, RAC2, RAC3, RACGAP1, RACK1,
RAD1, RAD17, RAD18, RAD21, RAD21L1, RAD23A, RAD23B, RAD50, RAD51, RAD51AP1, RAD51AP2, RAD51B, RAD51C, RAD51D, RAD52, RAD54B, RAD54L, RAD54L2, RAD9A, RAD9B, RADIL, RAE1, RAET1E, RAET1G, RAET1L,
RAF1, RAG1, RAG2, RAI1, RAI14, RAI2, RALA, RALB, RALBP1, RALGAPA1, RALGAPA2, RALGAPB, RALGDS, RALGPS1, RALGPS2, RALY, RAMAC, RAMP1, RAMP2, RAN, RANBP1, RANBP10, RANBP17, RANBP2, RANBP3,
RANBP6, RANBP9, RANGAP1, RANGRF, RAP1A, RAP1B, RAP1GAP, RAP1GAP2, RAP1GDS1, RAP2A, RAP2B, RAPGEF1, RAPGEF2, RAPGEF3, RAPGEF4, RAPGEF5, RAPGEF6, RAPGEFL1, RAPH1, RAPSN, RARA, RARB, RARG, RARRES1, RARS1,
RARS2, RASA1, RASA2, RASA3, RASA4, RASAL2, RASAL3, RASD1, RASD2, RASGEF1A, RASGEF1B, RASGEF1C, RASGRF1, RASGRF2, RASGRP1, RASGRP2, RASGRP3, RASIP1, RASL10A, RASL11A, RASL12, RASSF1, RASSF10, RASSF2, RASSF3,
RASSF4, RASSF5, RASSF6, RASSF7, RASSF8, RAVER1, RB1, RB1CC1, RBBP4, RBBP5, RBBP6, RBBP7, RBBP8, RBBP8NL, RBBP9, RBCK1, RBFA, RBFOX1, RBFOX2, RBFOX3, RBIS, RBKS, RBL1, RBL2, RBM10,
RBM12, RBM12B, RBM14, RBM15, RBM15B, RBM17, RBM18, RBM19, RBM20, RBM22, RBM23, RBM25, RBM26, RBM27, RBM28, RBM3, RBM33, RBM34, RBM38, RBM39, RBM4, RBM42, RBM43, RBM45, RBM47,
RBM48, RBM4B, RBM5, RBM6, RBM7, RBM8A, RBMS1, RBMS2, RBMX, RBMX2, RBMXL1, RBP2, RBP4, RBP5, RBPJ, RBPJL, RBPMS, RBSN, RBX1, RC3H1, RC3H2, RCAN1, RCAN2, RCAN3, RCBTB1,
RCBTB2, RCC1, RCC1L, RCC2, RCCD1, RCE1, RCHY1, RCL1, RCN1, RCN2, RCN3, RCOR1, RCOR2, RCOR3, RCSD1, RDH10, RDH11, RDH12, RDH13, RDH14, RDH5, RDM1, RDX, REC114, REC8,
RECQL, RECQL4, RECQL5, REDIC1, REELD1, REEP1, REEP3, REEP4, REEP5, REEP6, REG4, REL, RELA, RELB, RELCH, RELL1, RELL2, RELN, RELT, REM1, REN, REPIN1, REPS1, RER1, RERE,
RERGL, RESF1, REST, RET, RETN, RETREG1, RETREG2, RETREG3, RETSAT, REV1, REV3L, REX1BD, REXO1, REXO2, REXO4, REXO5, RFC1, RFC2, RFC3, RFC4, RFESD, RFFL, RFK, RFLNA, RFNG,
RFPL1, RFPL2, RFPL3, RFPL4B, RFT1, RFTN1, RFTN2, RFWD3, RFX1, RFX2, RFX3, RFX4, RFX5, RFX7, RFX8, RFXANK, RFXAP, RGL1, RGL2, RGL4, RGMA, RGMB, RGP1, RGPD2, RGPD3,
RGPD4, RGR, RGS10, RGS12, RGS13, RGS14, RGS16, RGS17, RGS18, RGS19, RGS2, RGS20, RGS22, RGS3, RGS4, RGS5, RGS6, RGS7, RGS9, RGS9BP, RGSL1, RHAG, RHBDD1, RHBDD2, RHBDD3,
RHBDF1, RHBDF2, RHBDL2, RHBDL3, RHCE, RHCG, RHEB, RHEBL1, RHEX, RHNO1, RHO, RHOA, RHOB, RHOBTB1, RHOBTB2, RHOBTB3, RHOC, RHOD, RHOF, RHOG, RHOH, RHOJ, RHOQ, RHOT1, RHOT2,
RHOU, RHOV, RHPN1, RHPN2, RIBC1, RIBC2, RIC1, RIC3, RIC8A, RIC8B, RICTOR, RIDA, RIF1, RIGI, RIIAD1, RILP, RILPL1, RILPL2, RIMBP2, RIMKLA, RIMKLB, RIMOC1, RIMS1, RIMS2, RIN1,
RIN2, RIN3, RING1, RINL, RINT1, RIOK1, RIOK2, RIOK3, RIOX1, RIOX2, RIPK1, RIPK2, RIPK4, RIPOR1, RIPOR2, RIPOR3, RIT1, RITA1, RLBP1, RLF, RLIM, RMC1, RMDN1, RMDN2, RMDN3,
RMI1, RMI2, RMND1, RMND5A, RMND5B, RMP64, RNASE1, RNASE10, RNASE11, RNASE4, RNASE6, RNASE7, RNASE8, RNASEH1, RNASEH2A, RNASEH2B, RNASEH2C, RNASEK, RNASEK-C17orf49, RNASET2, RND1, RND2, RND3, RNF10, RNF103,
RNF11, RNF111, RNF112, RNF113A, RNF114, RNF115, RNF121, RNF122, RNF123, RNF125, RNF126, RNF13, RNF130, RNF138, RNF139, RNF141, RNF144A, RNF144B, RNF145, RNF146, RNF149, RNF151, RNF152, RNF157, RNF166,
RNF167, RNF168, RNF169, RNF17, RNF170, RNF175, RNF180, RNF181, RNF182, RNF183, RNF185, RNF187, RNF19A, RNF19B, RNF2, RNF20, RNF207, RNF212, RNF212B, RNF213, RNF214, RNF215, RNF216, RNF217, RNF220,
RNF222, RNF223, RNF224, RNF227, RNF24, RNF26, RNF31, RNF32, RNF34, RNF38, RNF39, RNF4, RNF40, RNF41, RNF43, RNF44, RNF5, RNF6, RNF7, RNFT1, RNFT2, RNGTT, RNH1, RNLS, RNMT,
RNPC3, RNPEP, RNPEPL1, RNPS1, RO60, ROBO1, ROBO3, ROBO4, ROCK1, ROCK2, ROGDI, ROM1, ROMO1, ROPN1L, ROR1, ROR2, RORA, RORB, RORC, ROS1, RP1, RP1L1, RP2, RP9, RPA1,
RPA2, RPA3, RPAIN, RPAP1, RPAP2, RPAP3, RPE, RPF2, RPGR, RPGRIP1, RPGRIP1L, RPH3A, RPH3AL, RPIA, RPL10, RPL10A, RPL11, RPL12, RPL13, RPL13A, RPL14, RPL15, RPL17, RPL17-C18orf32, RPL18,
RPL18A, RPL19, RPL21, RPL22, RPL22L1, RPL23, RPL23A, RPL24, RPL26, RPL26L1, RPL27, RPL27A, RPL28, RPL29, RPL3, RPL30, RPL31, RPL32, RPL34, RPL35, RPL35A, RPL36, RPL36A, RPL36A-HNRNPH2, RPL36AL,
RPL37, RPL37A, RPL38, RPL39, RPL39L, RPL3L, RPL4, RPL41, RPL5, RPL6, RPL7, RPL7A, RPL7L1, RPL8, RPL9, RPLP0, RPLP1, RPLP2, RPN1, RPN2, RPP14, RPP21, RPP25, RPP25L, RPP38,
RPP40, RPRD1A, RPRD1B, RPRD2, RPRM, RPS10, RPS10-NUDT3, RPS11, RPS12, RPS13, RPS14, RPS15, RPS15A, RPS16, RPS17, RPS18, RPS19, RPS19BP1, RPS2, RPS20, RPS21, RPS23, RPS24, RPS25, RPS26,
RPS27, RPS27A, RPS27L, RPS28, RPS29, RPS3, RPS3A, RPS4X, RPS5, RPS6, RPS6KA1, RPS6KA2, RPS6KA4, RPS6KA5, RPS6KB1, RPS6KB2, RPS6KC1, RPS6KL1, RPS7, RPS8, RPS9, RPSA, RPTOR, RPUSD1, RPUSD2,
RPUSD3, RPUSD4, RRAD, RRAGA, RRAGB, RRAGC, RRAGD, RRAS, RRAS2, RRBP1, RREB1, RRM1, RRM2, RRM2B, RRN3, RRP1, RRP12, RRP15, RRP1B, RRP36, RRP7A, RRP8, RRP9, RRS1, RSAD1,
RSAD2, RSBN1, RSBN1L, RSF1, RSKR, RSL1D1, RSL24D1, RSPH1, RSPH14, RSPH3, RSPH4A, RSPH6A, RSPO2, RSPO3, RSPO4, RSPRY1, RSRC1, RSRC2, RSRP1, RSU1, RTBDN, RTCA, RTCB, RTEL1, RTEL1-TNFRSF6B,
RTF1, RTF2, RTKN, RTKN2, RTL10, RTL3, RTL8A, RTL9, RTN2, RTN3, RTN4, RTN4IP1, RTN4R, RTP1, RTP2, RTP3, RTP5, RTRAF, RTTN, RUBCN, RUBCNL, RUFY1, RUFY3, RUMY1, RUMY2,
RUNDC1, RUNDC3A, RUNDC3B, RUNX1, RUNX1T1, RUNX2, RUNX3, RUSC1, RUSC2, RUSF1, RUVBL1, RUVBL2, RWDD1, RWDD2A, RWDD2B, RWDD3, RWDD4, RXFP1, RXFP3, RXRA, RXRB, RXRG, RYBP, RYK, RYR1,
RYR2, RYR3, S100A1, S100A10, S100A11, S100A12, S100A13, S100A14, S100A16, S100A2, S100A3, S100A4, S100A5, S100A6, S100A7, S100A7A, S100A7P3, S100A8, S100A9, S100B, S100P, S100PBP, S100Z, S1PR1, S1PR3,
S1PR4, S1PR5, SAA1, SAA2, SAA2-SAA4, SAA4, SAAL1, SAC3D1, SACK1A, SACK1B, SACK1C, SACK1D, SACK1E, SACK1F, SACK1G, SACK1H, SACM1L, SACS, SAE1, SAFB, SAFB2, SAG, SAGE1, SALL1, SALL4,
SAMD10, SAMD11, SAMD12, SAMD13, SAMD3, SAMD4A, SAMD4B, SAMD5, SAMD7, SAMD8, SAMD9, SAMD9L, SAMHD1, SAMM50, SAMSN1, SAMTOR, SANBR, SAP130, SAP30, SAP30BP, SAP30L, SAPCD2, SAR1A, SAR1B, SARAF,
SARDH, SARNP, SARS1, SARS2, SART1, SART3, SASH1, SASS6, SAT1, SAT2, SATB1, SATB2, SAV1, SAXO1, SAXO2, SAXO5, SAXO6, SAYSD1, SBDS, SBF1, SBF2, SBK2, SBK3, SBNO1, SBNO2,
SBSN, SC5D, SCAF1, SCAF11, SCAF4, SCAF8, SCAI, SCAMP1, SCAMP2, SCAMP3, SCAMP4, SCAMP5, SCAND1, SCAND3, SCAP, SCAPER, SCARA5, SCARB1, SCARB2, SCARF1, SCARF2, SCCPDH, SCD, SCD5, SCEL,
SCFD1, SCFD2, SCG2, SCG3, SCG5, SCGB2A2, SCGB2B2, SCGN, SCHIP1, SCIMP, SCIN, SCLT1, SCLY, SCMH1, SCML1, SCML2, SCML4, SCN10A, SCN1A, SCN1B, SCN3B, SCN4A, SCN4B, SCN5A, SCN7A,
SCN8A, SCN9A, SCNM1, SCNN1A, SCNN1B, SCNN1D, SCNN1G, SCO1, SCO2, SCOC, SCP2, SCPEP1, SCRG1, SCRIB, SCRN1, SCRN2, SCRT2, SCTR, SCUBE1, SCUBE2, SCYGR1, SCYGR10, SCYGR2, SCYL2, SCYL3,
SDAD1, SDC1, SDC2, SDC3, SDC4, SDCBP, SDCBP2, SDCCAG8, SDE2, SDF2, SDF2L1, SDF4, SDHA, SDHAF1, SDHAF3, SDHAF4, SDHB, SDHC, SDHD, SDK1, SDK2, SDR16C5, SDR39U1, SDR9C7, SDS,
SDSL, SEC11A, SEC11C, SEC13, SEC14L1, SEC14L2, SEC14L5, SEC14L6, SEC16A, SEC16B, SEC22A, SEC22B, SEC22C, SEC23A, SEC23B, SEC23IP, SEC24A, SEC24B, SEC24C, SEC24D, SEC31A, SEC31B, SEC61A1, SEC61A2, SEC61B,
SEC61G, SEC62, SEC63, SECISBP2, SECISBP2L, SECTM1, SEL1L, SEL1L3, SELE, SELENBP1, SELENOF, SELENOH, SELENOI, SELENOK, SELENOM, SELENOO, SELENOP, SELENOS, SELENOT, SELENOW, SELPLG, SEM1, SEMA3A, SEMA3B, SEMA3C,
SEMA3D, SEMA3F, SEMA3G, SEMA4A, SEMA4B, SEMA4C, SEMA4D, SEMA4F, SEMA5A, SEMA5B, SEMA6B, SEMA6C, SEMA7A, SENP1, SENP2, SENP3, SENP3-EIF4A1, SENP5, SENP7, SENP8, SEPHS1, SEPHS2, SEPSECS, SEPTIN1, SEPTIN10,
SEPTIN11, SEPTIN12, SEPTIN14, SEPTIN2, SEPTIN4, SEPTIN5, SEPTIN6, SEPTIN7, SEPTIN8, SEPTIN9, SERAC1, SERBP1, SERF2, SERGEF, SERHL2, SERINC1, SERINC2, SERINC3, SERINC4, SERINC5, SERP1, SERP2, SERPINA1, SERPINA10, SERPINA11,
SERPINA3, SERPINA4, SERPINA5, SERPINA6, SERPINB1, SERPINB10, SERPINB11, SERPINB13, SERPINB2, SERPINB3, SERPINB4, SERPINB5, SERPINB6, SERPINB7, SERPINB8, SERPINB9, SERPIND1, SERPINE1, SERPINE2, SERPINE3, SERPINF1, SERPINH1, SERPINI1, SERPINI2, SERTAD1,
SERTAD2, SERTAD3, SERTAD4, SERTM2, SESN1, SESN2, SESN3, SESTD1, SET, SETBP1, SETD1A, SETD1B, SETD2, SETD3, SETD4, SETD5, SETD6, SETD7, SETD9, SETDB1, SETDB2, SETX, SEZ6, SEZ6L, SEZ6L2,
SF1, SF3A2, SF3A3, SF3B1, SF3B2, SF3B3, SF3B4, SF3B5, SF3B6, SFMBT2, SFN, SFPQ, SFR1, SFRP1, SFRP4, SFSWAP, SFT2D1, SFT2D2, SFT2D3, SFTA2, SFTA3, SFTPA2, SFTPB, SFTPC, SFTPD,
SFXN1, SFXN2, SFXN3, SFXN4, SFXN5, SGCA, SGCE, SGF29, SGIP1, SGK1, SGK2, SGMS1, SGMS2, SGO1, SGO2, SGPL1, SGPP1, SGPP2, SGSH, SGSM1, SGSM2, SGSM3, SGTA, SH2B1, SH2B2,
SH2B3, SH2D1B, SH2D2A, SH2D3A, SH2D3C, SH2D4A, SH2D4B, SH2D5, SH2D6, SH2D7, SH3BGR, SH3BGRL2, SH3BGRL3, SH3BP1, SH3BP2, SH3BP4, SH3BP5, SH3BP5L, SH3D19, SH3GL1, SH3GL3, SH3GLB1, SH3KBP1, SH3PXD2A, SH3PXD2B,
SH3RF1, SH3RF2, SH3TC1, SH3TC2, SH3YL1, SHANK1, SHANK2, SHANK3, SHARPIN, SHB, SHBG, SHC1, SHC3, SHC4, SHCBP1, SHCBP1L, SHD, SHE, SHF, SHFL, SHISA3, SHISA4, SHISA5, SHISA9, SHISAL1,
SHISAL2A, SHKBP1, SHLD1, SHLD3, SHMT1, SHMT2, SHOC1, SHOC2, SHPK, SHPRH, SHQ1, SHROOM2, SHROOM3, SHROOM4, SHTN1, SI, SIAE, SIAH1, SIAH2, SIDT2, SIGIRR, SIGLEC1, SIGLEC11, SIGLEC12, SIGLEC15,
SIGLEC6, SIGLEC8, SIGLEC9, SIGLECL1, SIGMAR1, SIK2, SIK3, SIKE1, SIL1, SIM1, SIM2, SIN3A, SIN3B, SINHCAF, SIPA1, SIPA1L1, SIPA1L2, SIPA1L3, SIRAL1, SIRAL2, SIRPA, SIRPB1, SIRPB2, SIRPG, SIRT1,
SIRT2, SIRT3, SIRT4, SIRT5, SIRT6, SIRT7, SIT1, SIVA1, SIX1, SIX2, SIX4, SIX5, SKA1, SKA2, SKA3, SKAP1, SKAP2, SKI, SKIC2, SKIC3, SKIC8, SKIDA1, SKIL, SKP1, SKP2,
SLA, SLAIN1, SLAIN2, SLAMF1, SLAMF7, SLAMF9, SLBP, SLC10A2, SLC10A3, SLC10A6, SLC10A7, SLC11A1, SLC11A2, SLC12A1, SLC12A2, SLC12A4, SLC12A6, SLC12A7, SLC12A8, SLC12A9, SLC13A1, SLC13A2, SLC13A3, SLC13A4, SLC13A5,
SLC14A2, SLC15A2, SLC15A3, SLC15A4, SLC16A1, SLC16A10, SLC16A13, SLC16A3, SLC16A4, SLC16A5, SLC16A6, SLC16A7, SLC17A1, SLC17A2, SLC17A3, SLC17A4, SLC17A5, SLC17A7, SLC17A8, SLC17A9, SLC18A1, SLC18B1, SLC19A1, SLC19A2, SLC19A3,
SLC1A1, SLC1A2, SLC1A3, SLC1A4, SLC1A5, SLC1A7, SLC20A1, SLC20A2, SLC22A11, SLC22A13, SLC22A14, SLC22A16, SLC22A17, SLC22A2, SLC22A23, SLC22A24, SLC22A3, SLC22A31, SLC22A4, SLC22A5, SLC22A6, SLC22A8, SLC23A1, SLC23A2, SLC24A1,
SLC24A2, SLC24A3, SLC24A4, SLC24A5, SLC25A1, SLC25A10, SLC25A11, SLC25A12, SLC25A13, SLC25A14, SLC25A15, SLC25A16, SLC25A17, SLC25A19, SLC25A20, SLC25A21, SLC25A22, SLC25A23, SLC25A24, SLC25A25, SLC25A26, SLC25A27, SLC25A28, SLC25A29, SLC25A3,
SLC25A30, SLC25A32, SLC25A33, SLC25A35, SLC25A36, SLC25A37, SLC25A38, SLC25A39, SLC25A4, SLC25A40, SLC25A41, SLC25A42, SLC25A43, SLC25A44, SLC25A45, SLC25A46, SLC25A48, SLC25A5, SLC25A51, SLC25A52, SLC25A6, SLC26A1, SLC26A10P, SLC26A11, SLC26A2,
SLC26A3, SLC26A4, SLC26A6, SLC26A8, SLC26A9, SLC27A1, SLC27A2, SLC27A3, SLC27A4, SLC27A5, SLC28A1, SLC28A2, SLC28A3, SLC29A1, SLC29A2, SLC29A3, SLC2A1, SLC2A10, SLC2A11, SLC2A12, SLC2A13, SLC2A14, SLC2A2, SLC2A3, SLC2A4,
SLC2A4RG, SLC2A6, SLC2A8, SLC2A9, SLC30A1, SLC30A10, SLC30A4, SLC30A5, SLC30A6, SLC30A8, SLC30A9, SLC31A1, SLC31A2, SLC33A1, SLC33A2, SLC34A1, SLC35A1, SLC35A2, SLC35A3, SLC35A4, SLC35A5, SLC35B1, SLC35B2, SLC35B3, SLC35B4,
SLC35C1, SLC35D1, SLC35D2, SLC35D4, SLC35E1, SLC35E3, SLC35E4, SLC35F2, SLC35F3, SLC35F5, SLC35F6, SLC35G2, SLC35G4, SLC35G5, SLC35G6, SLC35H1, SLC36A1, SLC36A3, SLC36A4, SLC37A1, SLC37A2, SLC37A3, SLC38A1, SLC38A10, SLC38A11,
SLC38A12, SLC38A2, SLC38A3, SLC38A4, SLC38A6, SLC38A7, SLC38A8, SLC38A9, SLC39A1, SLC39A10, SLC39A11, SLC39A12, SLC39A13, SLC39A14, SLC39A2, SLC39A3, SLC39A4, SLC39A6, SLC39A7, SLC39A8, SLC39A9, SLC3A1, SLC3A2, SLC40A1, SLC41A1,
SLC41A2, SLC41A3, SLC43A1, SLC43A2, SLC43A3, SLC44A1, SLC44A3, SLC44A4, SLC44A5, SLC45A2, SLC45A3, SLC45A4, SLC46A1, SLC46A3, SLC47A1, SLC47A2, SLC48A1, SLC49A3, SLC49A4, SLC4A1, SLC4A11, SLC4A1AP, SLC4A2, SLC4A3, SLC4A4,
SLC4A5, SLC4A7, SLC4A8, SLC4A9, SLC50A1, SLC51A, SLC51B, SLC52A3, SLC5A1, SLC5A10, SLC5A11, SLC5A3, SLC5A4, SLC5A5, SLC5A6, SLC5A8, SLC60A1, SLC60A2, SLC61A1, SLC66A1, SLC66A1LP, SLC66A2, SLC66A3, SLC67A1, SLC67A1-AS,
SLC68A1, SLC6A1, SLC6A11, SLC6A12, SLC6A13, SLC6A16, SLC6A17, SLC6A19, SLC6A3, SLC6A6, SLC6A7, SLC6A8, SLC6A9, SLC71A1, SLC71A2, SLC71A3P, SLC75A1, SLC7A1, SLC7A10, SLC7A11, SLC7A14, SLC7A2, SLC7A4, SLC7A5, SLC7A6,
SLC7A6OS, SLC7A7, SLC7A8, SLC7A9, SLC8A2, SLC8A3, SLC8B1, SLC9A1, SLC9A2, SLC9A3, SLC9A5, SLC9A6, SLC9A8, SLC9A9, SLC9B1, SLC9B2, SLC9C2, SLC9D1, SLCO1A2, SLCO1B7, SLCO2A1, SLCO2B1, SLCO3A1, SLCO4A1, SLCO4C1,
SLCO5A1, SLF1, SLF2, SLFN11, SLFN12, SLFN12L, SLFN13, SLFN14, SLFN5, SLFNL1, SLIT1, SLIT3, SLITRK3, SLITRK6, SLK, SLMAP, SLN, SLPI, SLTM, SLU7, SLURP2, SLX4, SLX4IP, SLX9, SMAD1,
SMAD2, SMAD3, SMAD4, SMAD5, SMAD6, SMAD7, SMAGP, SMAP1, SMAP2, SMARCA1, SMARCA2, SMARCA4, SMARCA5, SMARCAD1, SMARCAL1, SMARCC1, SMARCC2, SMARCD1, SMARCD2, SMARCD3, SMARCE1, SMC1A, SMC1B, SMC2, SMC3,
SMC4, SMC5, SMC6, SMCHD1, SMCO1, SMCO2, SMCO4, SMCR8, SMDT1, SMG1, SMG5, SMG6, SMG7, SMG8, SMG9, SMIM1, SMIM10, SMIM10L1, SMIM12, SMIM13, SMIM14, SMIM15, SMIM19, SMIM2, SMIM20,
SMIM21, SMIM23, SMIM24, SMIM26, SMIM29, SMIM3, SMIM30, SMIM33, SMIM35, SMIM36, SMIM40, SMIM5, SMIM7, SMIM8, SMKR1, SMLR1, SMNDC1, SMOC1, SMOC2, SMOX, SMPD1, SMPD2, SMPD3, SMPD4, SMPDL3A,
SMR3A, SMS, SMTN, SMTNL1, SMU1, SMUG1, SMURF1, SMURF2, SMYD1, SMYD2, SMYD3, SMYD4, SMYD5, SNAI1, SNAI2, SNAI3, SNAP23, SNAP25, SNAP29, SNAP47, SNAP91, SNAPC1, SNAPC2, SNAPC3, SNAPC4,
SNAPC5, SNAPIN, SNCAIP, SNCG, SND1, SNED1, SNF8, SNIP1, SNN, SNORC, SNPH, SNRK, SNRNP200, SNRNP25, SNRNP40, SNRNP48, SNRNP70, SNRPA, SNRPA1, SNRPB, SNRPB2, SNRPC, SNRPD1, SNRPD2, SNRPD3,
SNRPE, SNRPF, SNRPG, SNRPN, SNTA1, SNTB1, SNTB2, SNU13, SNUPN, SNURF, SNW1, SNX1, SNX10, SNX11, SNX12, SNX13, SNX14, SNX15, SNX16, SNX17, SNX18, SNX19, SNX2, SNX20, SNX21,
SNX25, SNX27, SNX29, SNX3, SNX32, SNX33, SNX4, SNX5, SNX7, SNX8, SNX9, SOAT1, SOAT2, SOCS1, SOCS2, SOCS3, SOCS4, SOCS5, SOCS6, SOCS7, SOD1, SOD2, SOD3, SOHLH2, SON,
SORBS1, SORBS2, SORBS3, SORCS1, SORCS2, SORCS3, SORD, SORL1, SORT1, SOS1, SOS2, SOST, SOSTDC1, SOWAHC, SOWAHD, SOX1, SOX12, SOX13, SOX15, SOX18, SOX5, SOX6, SOX7, SOX8, SOX9,
SP1, SP100, SP110, SP140, SP140L, SP2, SP3, SP4, SP5, SP6, SP7, SP8, SP9, SPA17, SPAAR, SPACA3, SPACA5, SPACA6, SPACA7, SPACA9, SPAG1, SPAG17, SPAG4, SPAG5, SPAG6,
SPAG7, SPAG9, SPANXN4, SPARC, SPARCL1, SPART, SPAST, SPATA1, SPATA12, SPATA13, SPATA16, SPATA17, SPATA2, SPATA20, SPATA21, SPATA22, SPATA24, SPATA25, SPATA2L, SPATA31G1, SPATA32, SPATA33, SPATA4, SPATA6, SPATA7,
SPATC1, SPATC1L, SPATS2, SPATS2L, SPC24, SPC25, SPCS1, SPCS2, SPCS3, SPDL1, SPDYA, SPDYC, SPDYE5, SPECC1, SPECC1L, SPEF1, SPEF2, SPEG, SPEM3, SPEN, SPG11, SPG21, SPG7, SPHK1, SPHK2,
SPI1, SPICE1, SPIDR, SPIN1, SPINDOC, SPINK13, SPINK4, SPINK5, SPINK6, SPINK7, SPINT1, SPINT2, SPIRE1, SPIRE2, SPMIP1, SPMIP2, SPMIP3, SPMIP4, SPMIP5, SPMIP6, SPMIP7, SPMIP8, SPMIP9, SPN, SPNS1

Transcription factor: FOS (Fos proto-oncogene, AP-1 transcription factor subunit)
